Organism: Nakaseomyces glabratus CBS 138
Source: Gene Ontology annotations
Aspect: biological process
Evidence codes: IEA electronic annotation

Genes annotated directly (2):
- CAGL0G07425g: acts upstream of or within, IEA
- CAGL0H02893g: acts upstream of or within, IEA

GO term: IMP salvage
Any process which produces inosine monophosphate from derivatives of it, without de novo synthesis.
Identifier: GO:0032264
Parent terms: is a IMP biosynthetic process; is a purine ribonucleotide salvage
